# Mixed Cryoglobulinemia

Organism: Homo sapiens
Source: Harmonizome dataset DisGeNET Gene-Disease Associations
Set type: disease
Association: gene-disease associations curated from genetic association studies
Measurement: genetic association by data aggregation from genome-wide association and other genetic association studies

Genes (47):
CXCL10, MPIG6B, RBM45, IFNA1, LAG3, MIP, PAEP, IL6, HLA-DRB1, TNF, IL13, EXT1, KRT20, FCGR3B, NOTCH4, MS4A1, GDE1, TNFRSF25, BHLHE40, TNFSF13B, CENPX, WDR11, IFNL3, RTEL1, BCL6,
CXCL13, TLR2, BCL2, CD40LG, CD44, ITGAX, CRYGD, IGH, TSLP, FBL, ABCB1, CD27, CLU, FN1, CXCR3, IL1B, FCRL4, CR2, VEGFA, IFNG, VDR, IFNA13

Link: https://www.disgenet.org/browser/0/1/0/C0543697
